Organism: Homo sapiens
Source: Harmonizome dataset DisGeNET Gene-Phenotype Associations
Set type: phenotype
Association: gene-phenotype associations curated from genetic association studies
Measurement: genetic association by data aggregation from genome-wide association and other genetic association studies

Genes (16):
ADPRS, ASCC1, BAG3, FIG4, GJB1, INF2, MOCS1, MOCS2, NDRG1, NGLY1, RFC1, SURF1, TRIP4, TYROBP, UBQLN2, UBTF

Gene list: Axonal Loss
A reduction in the number of axons in the peripheral nervous system. (Human Phenotype Ontology, HP_0003447)
Link: https://www.disgenet.org/browser/0/1/0/C1832338
